Pathway: NAD+ Signalling and Aging
Species: Homo sapiens
Database: SMPDB, Enrichment Map gene sets
Identifier: SMP0084271

Genes (11):
- NQO1 (NAD(P)H quinone dehydrogenase 1)
- NMNAT1 (nicotinamide nucleotide adenylyltransferase 1)
- CLOCK (clock circadian regulator)
- NADK (NAD kinase)
- SIRT1 (sirtuin 1)
- NPR1 (natriuretic peptide receptor 1)
- NAMPT (nicotinamide phosphoribosyltransferase)
- NMNAT3 (nicotinamide nucleotide adenylyltransferase 3)
- PPARGC1A (PPARG coactivator 1 alpha)
- NMNAT2 (nicotinamide nucleotide adenylyltransferase 2)
- RORA (RAR related orphan receptor A)
